Organism: Homo sapiens
Source: Harmonizome dataset GO Biological Process Annotations 2025
Set type: biological process
Association: gene-biological process associations from curated gene annotations
Measurement: association by literature curation

Genes (20):
ADAM10, AFDN, AHCTF1, ANO6, BAD, FXR1, GSDMD, NDC1, NUP107, NUP153, NUP205, NUP93, NUP98, P2RX7, PDZD11, PLEKHA7, RTN4, TMEM170A, TPR, TSPAN33

Set: pore complex assembly
The aggregation, arrangement and bonding together of a set of components to form a pore complex. A pore complex is a small opening in a membrane that allows the passage of liquids and/or gases. (Gene Ontology, GO_0046931)
Link: http://amigo.geneontology.org/amigo/term/GO:0046931
